15256063-Table1b
Homo sapiens, Harmonizome dataset GeneSigDB Published Gene Signatures

Study: PMID:15256063
Link: http://genesigdb.org/genesigdb/signaturedetail.jsp?signatureId=15256063-Table1b
Set type: PubMedID
Association: gene-PubMedID associations by PubMedID of publication reporting gene signature
Measurement: association by data aggregation

Genes (16):
CASP9 CBX5 CDK4 CKS1B CKS2 DST DVL1 FGF8 HINT1 NOTCH1 PCNA RBBP4 S100A4 TAX1BP1 TIMP1 TYRP1
